EBAFa complex
Homo sapiens, Harmonizome dataset CORUM Protein Complexes

Link: http://mips.helmholtz-muenchen.de/genre/proj/corum/complexdetails.html?id=1252
Set type: protein complex
Association: protein-protein complex associations from curated complexes
Measurement: association by literature curation

Genes (10):
- ARID1A (AT-rich interaction domain 1A)
- SMARCC2 (SWI/SNF related BAF chromatin remodeling complex subunit C2)
- SMARCD1 (SWI/SNF related BAF chromatin remodeling complex subunit D1)
- SMARCB1 (SWI/SNF related BAF chromatin remodeling complex subunit B1)
- SMARCE1 (SWI/SNF related BAF chromatin remodeling complex subunit E1)
- ACTL6A (actin like 6A)
- SMARCC1 (SWI/SNF related BAF chromatin remodeling complex subunit C1)
- SMARCA4 (SWI/SNF related BAF chromatin remodeling complex subunit ATPase 4)
- MLLT1 (MLLT1 super elongation complex subunit)
- SMARCD2 (SWI/SNF related BAF chromatin remodeling complex subunit D2)
